Organism: Mus musculus
Source: Enrichr library MGI Mammalian Phenotype 2017
Set type: genes associated with a phenotype

Genes (83):
Dgat2 Lgr5 Fyn Tor1a Lpar1 Grin2b Chrna7 Nr4a2 Fus Neurog2 Chrng Ilf3 Dach1 Slc6a9 Gphn Pou2f2 Lox Cfl2 Ubr3 Ppp1r15b Mn1 Myh10 Dlx2 Dcc Ehmt1
Hap1 Hand2 Sall1 Araf Syt1 Eif2s1 Gad1 Grin1 Slc27a4 Helt Gnal Zic1 REG1A Crlf1 Cdkn1c Gnasas1 Cask Proc Lmx1b Gtf2a1 Mapk6 Bcl11b En1 Fkbp8 Dnm1
Neurog1 Dlx5 Gja1 Tgm1 Foxf2 Gnas Grid2 Marcks Prox1 Cys1 Tgfb3 Neb Rln1 Mmut Jak1 Phf21a Kif2a Magel2 Uggt1 Lmna Klf4 Hsd11b2 Sall3 Snrpn Ppme1
Cpeb4 Zeb1 Gnb1 Dhcr7 Gk Bin1 Ntf3 Gsc

Set: MP:0001436 abnormal suckling behavior
